Organism: Homo sapiens
Source: SMPDB, Enrichment Map gene sets

Genes (10):
- GAST (gastrin)
- CA1 (carbonic anhydrase 1)
- ATP4A (ATPase H+/K+ transporting subunit alpha)
- CHRM3 (cholinergic receptor muscarinic 3)
- SSTR4 (somatostatin receptor 4)
- CLIC2 (CLIC family member 2)
- CCKBR (cholecystokinin B receptor)
- ATP4B (ATPase H+/K+ transporting subunit beta)
- SST (somatostatin)
- HRH2 (histamine receptor H2)

Pathway: Pirenzepine Action Pathway
Identifier: SMP0000246
